Disease: X-linked lissencephaly 2
Species: Homo sapiens
Database: Alliance of Genome Resources disease annotations
Description: A lissencephaly characterized by structural brain anomalies, early-onset intractable seizures, severe psychomotor retardation, and ambiguous genitalia that has material basis in mutation in ARX on chromosome Xp21.3.
Identifier: DOID:0112238
Synonyms: hydranencephaly and abnormal genitalia; hydranencephaly with abnormal genitalia; LISX2; XLAG; XLAG (X-linked lissencephaly with abnormal genitalia) syndrome; X-linked lissencephaly-corpus callosum agenesis-genital anomalies syndrome
Parent terms: is a lissencephaly; is a X-linked monogenic disease; is a Urogenital Abnormalities
Evidence codes: IAGP association of genotype and phenotype

Associated genes (1):
- ARX (aristaless related homeobox): implicated, IAGP PMID:12379852; IAGP
